Compound: PD008161
Species: Homo sapiens
Database: Probes & Drugs

Targets (5):
- ACK2: biochemical pActivity 6.1
- CSNK2A1 (casein kinase 2 alpha 1): biochemical pActivity 6.1
- CSNK2A2 (casein kinase 2 alpha 2): biochemical pActivity 6.1
- CSNK2A3 (casein kinase 2 alpha 3): biochemical pActivity 6.1
- CSNK2B (casein kinase 2 beta): biochemical pActivity 6.1
